Organism: Homo sapiens
Source: ChEA3, GTEx co-expression library
Content: the 300 genes whose expression follows the factor's most closely across GTEx samples

Co-expressed genes (300):
JSRP1, TRIM72, DUSP13B, ASB12, LBX1, ENO3, KCNA7, PYGM, RAPSN, CACNG6, MYOZ1, SMTNL2, FEM1A, TNNI2, CKM, JPH1, STAC3, MYL1, TMEM38A, MYBPC2, SYPL2, FHL3, TMOD4, DUSP29, RAD23A,
KCNJ11, TNNC2, PROB1, ANKRD23, KLHL40, RYR1, CASQ1, POPDC3, PHKG1, TRDN, MYOD1, MAPK12, TNNT3, CACNG1, DCAF6, MYL11, UTP11, PRKAG3, PPP1R27, BIN1, TNNT1, RPUSD4, KLHL41, CAV3, ADSL,
LINC01372, ATP2A1, CAND2, ANKRD39, RNF123, IDI2, OBSCN, PGM1, ADSS1, PRSS56, MYLK2, MYOT, CACNA1S, ASB2, HJV, SIX4, MACROD1, CUTC, TRIM54, CHRNB1, ENDOG, LINC01996, PCNT, OPTN, TAF12-DT,
RASA4B, PHKA1, ASB8, ACTA1, RPL3L, RGS9BP, NT5C1A, ASB5, RTN2, USP13, TNNI1, SCN4A, MRLN, SH3BGR, PRECSIT, MYPN, TMEM11, FXR1, AIMP2, KEAP1, POPDC1-AS1, PITX3, TTN, PRKCQ, UBE2D4,
CAPN3, COQ8A, PLCD4, TPM3, TMEM233, EYA4, ASB16, CACNB1, IP6K3, ECPAS, UBR3, LINGO4, ALPK3, SLC29A2, PHTF2, LINC01563, SPTB, KLHL30, ATP2A1-AS1, ZYG11B, ART1, MTLN, LINC02308, KPNA3, MYBPC1,
PGPEP1L, MIR1-1HG, LMOD3, CAP2, HEXIM2, MYO18A, BTBD1, KPNA1, UBAC1, CCDC43, CHAF1B, UCP3, YIPF7, P2RX6, PFKM, ASB10, CTDNEP1, ITIH6, CUL5, EMC6, LRRC20, SLN, SLC8A3, AMPD1, C19orf47,
USP38, CDNF, TRIM52-AS1, CHRNA10, CMYA5, MYO18B, KPNA4, PTGES3L, USO1, EGLN1, CAVIN4, MRPL14, PRKAR2A, CCDC28B, SIX1, TEAD4, PCBD2, PDCD2L, MYADML2, RASA4, LRRC38, E2F6, FBP2, MYF5, TBX1,
CLCN1, BEST3, KBTBD12, C10orf71, SMTNL1, ACTN3, TMEM38B, VGLL2, ABRA, NIPSNAP2, CLTCL1, RNFT1-DT, RPP25L, HIF1AN, PACSIN3, LRRC2, CUL4A, UBE3A, VHRT, RPP14, DNASE1L1, MSS51, SNORA31B, FKBP3, APOBEC2,
SEMA6C, GNPAT, OSBPL11, ANO5, KLHL33, TCEA3, NAA30, DUSP26, TRPT1, ART3, TBX15, AGL, GMPR, LRRC47, KLHL34, SAMM50, CYB5R1, PHKB, TXLNB, MYOZ3, DDIT4L, C15orf61, FZD9, RWDD2B, RAB12,
KLHL38, SAR1B, CFAP61, KCMF1, CA3, GAMT, NRAP, ILRUN, FASTKD5, PAX7, ABLIM2, SYNC, HYAL4, NEB, CIROZ, GRSF1, TMEM201, SRPK3, KANSL2, CACNA2D1, PLPP7, SNORD116-12, EPM2A, DUSP28, C22orf39,
P2RY2, NAA50, ATP1B4, MNAT1, STK25, UBFD1, PDLIM3, BRF2, WWP1, LINC02541, SLC36A2, MRPS18A, PPP3CC, TADA2B, HOXC10, PLAA, MYF6, YBX3, SOX9-AS1, PERM1, LRRC30, MIOS, RBM24, NEDD4, GYS1,
FTCDNL1, CHCHD3, UBE2G1, COPS3, SGCA, TMEM143, ADRM1, EIF3J, PSMC1, MEMO1, PSMD3, OGFOD1, METTL22, RAI1-AS1, LMO1, PYGO1, ZC3HC1, CLIC5, LINC01854, SCHIP1, NFE2L1, PITX2, NEU3, BCL2L13, RRAGD

Transcription factor: MAFA (MAF bZIP transcription factor A)
